long-chain fatty acid transmembrane transporter activity
Canis lupus familiaris, Gene Ontology annotations

Enables the transfer of a long-chain fatty acid from one side of a membrane to the other. A long-chain fatty acid has an aliphatic tail containing 13 to 22 carbons.

Identifier: GO:0005324
Parent terms: is a fatty acid transmembrane transporter activity
Child terms with annotated genes: oleate transmembrane transporter activity (1)
Aspect: molecular function
Evidence codes: IBA biological aspect of ancestor; IEA electronic annotation; ISS sequence or structural similarity

Genes annotated directly (3):
- ABCD1 (ATP binding cassette subfamily D member 1): enables, IEA; IBA
- UCP2 (uncoupling protein 2): enables, ISS
- ABCD3 (ATP binding cassette subfamily D member 3): enables, IEA; IBA

Genes annotated directly: enables, IBA; IEA (5):
- ABCD2 (ATP binding cassette subfamily D member 2)
- ABCD4 (ATP binding cassette subfamily D member 4)
- LOC119869278 (lysosomal cobalamin transporter ABCD4)
- SLC27A5 (solute carrier family 27 member 5)
- SLC27A6 (solute carrier family 27 member 6)

Genes annotated directly: enables, IEA (5):
- SLC27A4 (solute carrier family 27 member 4)
- MFSD2A (MFSD2 lysolipid transporter A, lysophospholipid)
- SLC27A1 (solute carrier family 27 member 1)
- CD36 (CD36 molecule)
- SLC27A2 (solute carrier family 27 member 2)
